Gene list: Acute pain
Species: Homo sapiens
Database: Enrichr library PheWeb 2019
Set type: genes mapped to variants associated with a trait
Resource: http://pheweb.sph.umich.edu/

Genes (23):
AFF2, ANKS1B, ATP5F1D, BDKRB2, C19orf18, CA13, CADM2, CTD-2368P22.1, GBP3, IMPG2, LRRC7, PLEKHB1, POMP, PRICKLE2, RAB12, RP11-219B4.5, SEC23A, SGCD, SLC8A1, SMPDL3A, SPINK5, YTHDF3, ZNF630
